microRNA set: PDGFRA
Species: Homo sapiens
Database: miEAA, NPInter mature

microRNAs (48):
hsa-miR-1264 hsa-miR-1271-5p hsa-miR-1279 hsa-miR-1284 hsa-miR-1288-3p hsa-miR-143-3p hsa-miR-16-1-3p hsa-miR-182-3p hsa-miR-2054 hsa-miR-2278 hsa-miR-29a-3p hsa-miR-29b-2-5p hsa-miR-29c-3p hsa-miR-300 hsa-miR-3065-3p hsa-miR-30c-1-3p hsa-miR-30e-3p hsa-miR-3157-5p hsa-miR-3171 hsa-miR-3174 hsa-miR-330-3p hsa-miR-33a-3p hsa-miR-34a-3p hsa-miR-34b-3p hsa-miR-34c-3p
hsa-miR-369-3p hsa-miR-373-3p hsa-miR-381-3p hsa-miR-410-3p hsa-miR-425-3p hsa-miR-4276 hsa-miR-4279 hsa-miR-4302 hsa-miR-4307 hsa-miR-449a hsa-miR-449b-3p hsa-miR-449c-3p hsa-miR-499a-3p hsa-miR-515-3p hsa-miR-519e-3p hsa-miR-548d-3p hsa-miR-568 hsa-miR-574-3p hsa-miR-616-3p hsa-miR-630 hsa-miR-655-3p hsa-miR-769-3p hsa-miR-96-3p
